Organism: Sus scrofa
Source: Gene Ontology annotations
Aspect: biological process
Evidence codes: IEA electronic annotation

Genes annotated directly (1):
- TARDBP (TAR DNA binding protein): involved in, IEA

GO term: nuclear inner membrane organization
A process that is carried out at the cellular level which results in the assembly, arrangement of constituent parts, or disassembly of the nuclear inner membrane.
Identifier: GO:0071765
Synonyms: nuclear inner membrane organisation
Parent terms: is a nuclear membrane organization
